Organism: Canis lupus familiaris
Source: Gene Ontology annotations
Aspect: biological process
Evidence codes: IEA electronic annotation

Genes annotated directly (1):
- SH2D1A (SH2 domain containing 1A): involved in, IEA

GO term: cellular defense response
A defense response that is mediated by cells.
Identifier: GO:0006968
Synonyms: cellular defence response
Parent terms: is a defense response
